# mitotic spindle assembly checkpoint signaling

Organism: Candida parapsilosis CDC317
Source: Gene Ontology annotations
Aspect: biological process
Evidence codes: IEA electronic annotation

A mitotic cell cycle checkpoint that delays mitotic sister chromatid separation and consequently the mitotic metaphase/anaphase transition until the spindle is correctly assembled and chromosomes are attached to the spindle. Spindle assembly checkpoint signaling begins with the activated Mph family kinase, and results in the inhibition of the Anaphase Promoting Complex and its activator Sleepy/Cdc20 by the mitotic checkpoint complex (MCC).

Genes annotated directly (2):
- IPL1 (aurora kinase): acts upstream of or within, IEA
- GLE2 (RNA export factor): acts upstream of or within, IEA

Identifier: GO:0007094
Synonyms: mitotic cell cycle spindle assembly checkpoint; mitotic checkpoint; mitotic spindle assembly checkpoint; mitotic spindle assembly checkpoint signalling; signal transduction involved in mitotic cell cycle spindle assembly checkpoint; signal transduction involved in mitotic spindle assembly checkpoint
Parent terms: is a negative regulation of mitotic metaphase/anaphase transition; is a spindle assembly checkpoint signaling; is a mitotic spindle checkpoint signaling
